rRNA base methylation
Schizosaccharomyces pombe, Gene Ontology annotations

The addition of a methyl group to an atom in the nucleoside base portion of a nucleotide residue in an rRNA molecule.

Identifier: GO:0070475
Parent terms: is a rRNA methylation
Child terms with annotated genes: rRNA (guanine-N7)-methylation (1)
Aspect: biological process
Evidence codes: IBA biological aspect of ancestor; IEA electronic annotation

Genes annotated directly (4):
- bmt5 (rRNA (uridine-N3-)-methyltransferase Bmt5): involved in, IEA; IBA
- mra1 (18S rRNA pseudouridine methyltransferase Mra1): involved in, IEA; IBA
- nop2 (RNA methyltransferase Nop2): involved in, IBA
- rcm1 (rRNA methyltransferase): involved in, IBA

Further genes annotated to more specific terms (1):
- bud23 (S-adenosylmethionine-dependent methyltransferase)
